Organism: Homo sapiens
Source: ChEA3 tissue library, circulatory
Content: genes co-expressed with the factor in samples of this tissue

Co-expressed genes (300):
ZBTB43 ZMYM5 SCML1 ZNF800 CDC73 NFIL3 CCDC82 GOSR1 NSRP1 KLHL15 SLC1A3 C11orf96 C1orf162 ADGRB3 C1QB NCF2 RYBP DNTTIP2 SELE IFRD1 ZNF781 AEBP2 HTRA4 SPAG9 FCGR2B
CYP7B1 RRN3P1 TIPARP DHX36 ATXN7 SULT1C2 NSUN4 PIGA TRMT13 TMIGD3 RNF13 MS4A4A KCNK17 C21orf91 LILRB5 CNOT4 VSIG4 AFTPH DYNC2I1 CTSS IL6R LAMTOR3 SNX10 ATF3 CEP95
ZNF791 FNIP2 NPL PRDM2 VNN1 CD80 C9orf72 ZNF654 AFF4 TSC22D2 RBBP6 C1QA IGSF6 DDX59 NAF1 CNKSR3 IL2RA SPP1 LATS1 RBAK GEM RPS12P5 FSD1L RP11-686D22.10 ACYP2
ALDH1L1 CD300LF CHD1 AC093642.5 NSUN6 LILRB4 ALG13 KMO SOD2 TYW5 AK9 PTPN7 FMR1 CENPC OSM LONRF1 MAP3K8 SCLT1 LCP2 MYNN SPARCL1 N4BP2L1 UTP23 CCDC91 SRFBP1
TRIB1 LAMTOR5P1 TC2N C1QC ZNF44 RORA CCR1 NAMPT PLA2G7 CEP112 ZNF136 RCSD1 CD53 BRAF PPTC7 SDS FFAR3 HK3 OTUD4 ADAP2 LRRC58 TIAM1 ATXN2 CREBRF CYLD
KLF9 PTPN12 CD72 CD163 REL RBMS1 LGALSL LGALS8 CCDC66 CCL18 RNASE6 CCDC102B PTPRO KLF10 TEX9 ENPEP CD300LB CSGALNACT2 SPEN BDP1 MUC20 ANKRD12 HMGB1P21 GOLGA4 THUMPD2
CLIC2 GGNBP2 HECTD2 ZNF644 SPTY2D1 PCF11 CDKL5 SLC4A10 TRAV6 HIGD1B TEX10 GATM EPC1 CD86 LDHAL6CP BCOR PNPLA8 LRRC25 AC024060.1 HLA-DRB7 RP11-705C15.2 ITGAM SOS1 ASTL ARC
PDE4D GPBP1 FGFR1OP2 VSTM4 PTGER3 MFSD2A CCL3L1 TXNP3 NIPBL SLAMF8 XIAP WAS HLA-L RP11-368J21.3 DPYS RNMT FAM76B MTCYBP4 MOSPD2 REV3L TUT4 ERO1B PIK3AP1 NRIP1 CX3CL1
RIOK3 SSTR2 HES5 TRAF1 RHOU USP45 ST18 LCP1 TRDC STK3 AC027612.3 ZNF141 TBXAS1 NLRC4 RP11-294J22.5 UNCX ASH1L DNAJC27 OFD1P4Y IFNAR1 NAA16 SMC5 MIMS1 FOLR2 RP11-758G22.1
SLC36A4 USP12 UBXN2A USP37 PHF24 MYO1F SCAF8 XRN1 RP1-27C22.1 SAMD8 RLF SFMBT2 SNX16 ADGRE2 CA2 FCER1G KRTAP3-2 CLEC4E CCNH STX17 ZNF529 DLX5 ACSM5 RP11-361A23.2 HSPE1P1
SLC16A7 CLK1 HLA-DPB2 RAB21 MKNK1 AC109638.1 PLIN2 RSF1 MTCO2P2 SIGLEC5 SLC16A10 FTLP2 DENND4A ZFYVE16 OR7D2 SLC22A1 HLA-DOA ATAD2B PIGP ZNHIT1P1 PDE12 SAV1 ZNF551 RRAGD ZNF567
ASAH1 MRPS36P1 WTAP ACSL5 LTA AOC3 ZFP36L1 TMEM192 ARL5B CCNL1 NFXL1 ZNF550 ZNF708 PRDM1 MTND5P2 ZNRF2 LY9 ZNF267 ZNF100 APBB1IP CTDSPL2 LY86 RP3-369A17.6 RP11-30B1.1 VAV3

Transcription factor: ZBTB21 (zinc finger and BTB domain containing 21)
